Organism: Candida tropicalis MYA-3404
Source: Gene Ontology annotations
Aspect: molecular function
Evidence codes: IEA electronic annotation

Genes annotated directly: enables, IEA (26):
CTRG_00638, CTRG_03526, CTRG_01205, CTRG_03209, CTRG_02609, CTRG_05498, CTRG_03034, PXA2, VMA8, CTRG_05022, CTRG_02082, CTRG_02526, PXA1, CTRG_03204, CTRG_05023, CTRG_00286, CDR2, MDL1, HST6, SNQ2, YOR1, CTRG_02606, CTRG_02576, ATM1, CDR4,
MDL2

Further genes annotated to more specific terms (27):
ATP1, ATP16, ATP2, ATP3, CCC2, CRP1, CTRG_00430, CTRG_00456, CTRG_01398, CTRG_01910, CTRG_04696, CTRG_04987, CTRG_04991, CTRG_05269, CTRG_05626, CTRG_05689, ENA2, PMA1, PMC1, PMR1, TIM17, TIM23, TIM44, TOM7, VMA13,
VMA4, VMA7

GO term: ATPase-coupled transmembrane transporter activity
Primary active transporter of a solute across a membrane, via the reaction: ATP + H2O = ADP + phosphate, to directly drive the transport of a substance across a membrane. The transport protein may be transiently phosphorylated (P-type transporters), or not (ABC-type transporters and other families of transporters). Primary active transport occurs up the solute's concentration gradient and is driven by a primary energy source.
Identifier: GO:0042626
Synonyms: ATP-coupled transmembrane transporter activity; ATP-dependent transmembrane transporter activity; ATPase activity, coupled to transmembrane movement of substances
Parent terms: is a primary active transmembrane transporter activity; is a ATP-dependent activity
Child terms with annotated genes: protein-transporting ATPase activity (5); ATPase-coupled monoatomic cation transmembrane transporter activity (10); ATPase-coupled ion transmembrane transporter activity (6); P-type transmembrane transporter activity (16); ABC-type transporter activity (2)
